# Dysgraphia

Organism: Homo sapiens
Source: Harmonizome dataset DISEASES Text-mining Gene-Disease Association Evidence Scores 2025
Set type: disease
Association: gene-disease associations from automated text-mining of biomedical literature
Measurement: association by text-mining

A writing disorder that involves a deficiency in the ability to write where the writing is distorted or incorrect, spelling difficulty, poor handwriting or trouble putting thoughts on paper. (Human Disease Ontology, DOID_4540)

Genes (82):
- TARDBP (TAR DNA binding protein)
- GRN (granulin precursor)
- MAPT (microtubule associated protein tau)
- C9orf72 (C9orf72-SMCR8 complex subunit)
- DNAAF4 (dynein axonemal assembly factor 4)
- DCDC2 (doublecortin domain containing 2)
- KIAA0319 (KIAA0319)
- ABCB10 (ATP binding cassette subfamily B member 10)
- CD19 (CD19 molecule)
- CEL (carboxyl ester lipase)
- PKDCC (protein kinase domain containing, cytoplasmic)
- CHMP2B (charged multivesicular body protein 2B)
- LRRC37B (leucine rich repeat containing 37B)
- CELF4 (CUGBP Elav-like family member 4)
- GCFC2 (GC-rich sequence DNA-binding factor 2)
- CD247 (CD247 molecule)
- DIP2A (DIP2 acetate--CoA ligase A)
- TNFRSF9 (TNF receptor superfamily member 9)
- MRPL19 (mitochondrial ribosomal protein L19)
- HYPK (huntingtin interacting protein K)
- CD28 (CD28 molecule)
- CD22 (CD22 molecule)
- ZNF74 (zinc finger protein 74)
- DYM (dymeclin)
- PRNP (prion protein (Kanno blood group))
- FUS (FUS DNA/RNA binding protein)
- VCP (valosin containing protein)
- UTP6 (UTP6 small subunit processome component)
- CRLF3 (cytokine receptor like factor 3)
- SNCA (synuclein alpha)
- ADAP2 (ArfGAP with dual PH domains 2)
- CELF5 (CUGBP Elav-like family member 5)
- CNTNAP5 (contactin associated protein family member 5)
- PRMT2 (protein arginine methyltransferase 2)
- ROBO1 (roundabout guidance receptor 1)
- IL6 (interleukin 6)
- CSF2 (colony stimulating factor 2)
- GPRC5D (G protein-coupled receptor class C group 5 member D)
- CEBPD (CCAAT enhancer binding protein delta)
- DGKI (diacylglycerol kinase iota)
- KITLG (KIT ligand)
- OSTF1 (osteoclast stimulating factor 1)
- CEACAM4 (CEA cell adhesion molecule 4)
- COPRS (coordinator of PRMT5 and differentiation stimulator)
- S100B (S100 calcium binding protein B)
- MC5R (melanocortin 5 receptor)
- APOE (apolipoprotein E)
- SGCE (sarcoglycan epsilon)
- TNFRSF17 (TNF receptor superfamily member 17)
- CEP70 (centrosomal protein 70)
- BCHE (butyrylcholinesterase)
- PCNT (pericentrin)
- CCPG1 (cell cycle progression 1)
- RAB11FIP4 (RAB11 family interacting protein 4)
- TIAM2 (TIAM Rac1 associated GEF 2)
- SLC6A3 (solute carrier family 6 member 3)
- IL1A (interleukin 1 alpha)
- ATP2C2 (ATPase secretory pathway Ca2+ transporting 2)
- NASP (nuclear autoantigenic sperm protein)
- CRP (C-reactive protein)
- FOXP2 (forkhead box P2)
- EPB41 (erythrocyte membrane protein band 4.1)
- IL15 (interleukin 15)
- IFNG (interferon gamma)
- TEFM (transcription elongation factor, mitochondrial)
- CNTNAP2 (contactin associated protein 2)
- TXNDC9 (thioredoxin domain containing 9)
- PSEN1 (presenilin 1)
- GLDC (glycine decarboxylase)
- IL10 (interleukin 10)
- ARHGEF9 (Cdc42 guanine nucleotide exchange factor 9)
- IL2 (interleukin 2)
- APP (amyloid beta precursor protein)
- VWA1 (von Willebrand factor A domain containing 1)
- TNFRSF4 (TNF receptor superfamily member 4)
- PSEN2 (presenilin 2)
- DNAH3 (dynein axonemal heavy chain 3)
- NKAIN3 (sodium/potassium transporting ATPase interacting 3)
- POLI (DNA polymerase iota)
- AKAP17A (A-kinase anchoring protein 17A)
- CD33 (CD33 molecule)
- FAM43A (family with sequence similarity 43 member A)
